# dMP2 neuron

Organism: Drosophila melanogaster
Source: FlyBase phenotype annotations (phenotypic class, or the anatomical structure affected)

Primary neuron that differentiates from neuroblast MP2 and projects posteriorly (Thomas et al., 1984). Axons from dMP2 neurons innervate the hindgut, forming two fascicles that extend on opposite sides of the hindgut (Miguel-Aliaga et al., 2008). By the adult stage, arbors have formed that innervate the anterior intestines and the rectum. dMP2 neurons perform a pioneer function in embryos then undergo apoptosis in all but segments A6-A9 (Miguel-Aliaga et al., 2008).

Genes whose perturbation gives this phenotype (15):
- Fas2 (Fasciclin 2): Fas2<EB112> (embryonic stage) PMID:1913818; Fas2<e76> (embryonic stage) PMID:1913818; Fas2<eB78> (embryonic stage) PMID:1913818
- jing (jing): jing<3> PMID:12015288
- arm (armadillo): arm<4> PMID:9635189
- CadN (Cadherin-N): CadN<M19> PMID:21117153
- fand (fandango): fand<05488> PMID:9636088
- Delta (delta): Delta<M2> (ectopic, germline clone) PMID:10545245; Delta<X> (ectopic, germline clone) PMID:10545245; Delta<RevF10> (ectopic, germline clone) PMID:10545245; 2 more
- vnd (ventral nervous system defective): vnd<D38> PMID:9832512
- Sos (Son of sevenless): Sos<e49> PMID:12453459
- numb (numb): numb<4> PMID:9550718; numb<3> PMID:9550718; numb<1> PMID:9550718; 5 more
- N (Notch): N<l1N-ts1> (embryonic stage) PMID:21447553; N<55e11> (ectopic, somatic clone) PMID:19782677; N<UAS.cBa> PMID:19906847; 2 more
- gcm (glial cells missing): gcm<1> PMID:11277403; gcm<5> PMID:11277403; gcm<ΔP1> PMID:10603355
- spdo (sanpodo): spdo<G104> PMID:9550718; spdo<G104> (ectopic) PMID:19906847
- robo1 (roundabout 1): robo1<1> PMID:16341212; robo1<1> PMID:12453459
- Su(H) (Suppressor of Hairless): Su(H)<8> (ectopic, germline clone) PMID:10545245
- mam (mastermind): mam<10> PMID:9550718

Further genes annotated to more specific terms (1):
- fkh (fork head)

Identifier: FBbt:00001602
Parent terms: is a ectodermal derivative; is a primary neuron; is a CNS neuron
Child terms with annotated genes: adult dMP2 Ilp7 neuron (1)
